microRNA set: Diffuse large b cell lymphoma
Species: Mus musculus
Database: miEAA, MNDR precursor

microRNAs (1):
mmu-mir-155
